Organism: Schizosaccharomyces pombe
Source: PomBase single-locus phenotype annotations

Genes whose perturbation gives this phenotype (2):
- rad24 (14-3-3 protein Rad24): rad24delta (deletion, microscopy) PMID:11818066
- red1 (protein Red1): red1delta (deletion, microscopy) PMID:26942678

Phenotype: Mei2 nuclear dot present in cell during vegetative growth
A cell phenotype in which the cell contains a detectable Mei2 nuclear dot complex during the vegetative growth phase of the life cycle. Normally the Mei2 nuclear dot is only present during the meiotic cell cycle.
Identifier: FYPO:0005860
Parent terms: is a abnormal subcellular component during vegetative growth
